cycle 16 embryo
Drosophila melanogaster, FlyEnrichr library Anatomy GeneRIF

Set type: genes linked to the term through PubMed papers that mention both

Genes (12):
asf1, bcd, Cdk1, Cks30A, CycA, E2f1, fzr, fzr2, hb, Hira, mof, Sec5
